Organism: Homo sapiens
Source: DisGeNET, all sources
Class: Disease or Syndrome

Score 0.3 or more (2):
RYR1, CACNA1S

Score 0.1 to 0.3 (23):
- STAC3 (SH3 and cysteine rich domain 3)
- SCN4A (sodium voltage-gated channel alpha subunit 4)
- BIN1 (bridging integrator 1)
- CHRNA1 (cholinergic receptor nicotinic alpha 1 subunit)
- CHRND (cholinergic receptor nicotinic delta subunit)
- CHRNG (cholinergic receptor nicotinic gamma subunit)
- DNM2 (dynamin 2)
- GCDH (glutaryl-CoA dehydrogenase)
- HSPG2 (heparan sulfate proteoglycan 2)
- MYF6 (myogenic factor 6)
- MYH3 (myosin heavy chain 3)
- SCN5A (sodium voltage-gated channel alpha subunit 5)
- TRAF6 (TNF receptor associated factor 6)
- ELP1 (elongator acetyltransferase complex subunit 1)
- CRLF1 (cytokine receptor like factor 1)
- EDAR (ectodysplasin A receptor)
- CLCF1 (cardiotrophin like cytokine factor 1)
- ABCA12 (ATP binding cassette subfamily A member 12)
- MTMR14 (myotubularin related protein 14)
- TRAPPC9 (trafficking protein particle complex subunit 9)
- KDF1 (keratinocyte differentiation factor 1)
- EDARADD (EDAR associated via death domain)
- NALCN (sodium leak channel, non-selective)

Score below 0.1, mostly text-mined (35):
RYR2 CASQ1 BCHE RUNX2 CACNA2D1 CBS DMD EPHA3 MHS2 SELENON LOC102724560 ARVD3 ATP2A1 CACNA1C COL4A1 FLNA GPI GYPA GYPB GYPE HAL HTR3A IL6 KCNA1 PRODH
QDPR TRPV1 MHS3 SPAG9 SNRNP27 EIF3K MEPE AICDA SLC24A3 H19

Disease: Malignant hyperpyrexia due to anesthesia
UMLS: C0024591
